Regulator: Fhl5 (four and a half LIM domains 5)
Species: Mus musculus
Database: RegNetwork

Targets (1):
- Ccnb1ip1 (cyclin B1 interacting protein 1)
